nonsyndromic congenital nail disorder 4
Rattus norvegicus, Rat Genome Database disease ontology annotations

A nonsyndromic congenital nail disorder that is characterized by complete absence or severe hypoplasia of all fingernails and toenails without significant bone anomalies, and that has material basis in homozygous or compound heterozygous mutation in the R-spondin-4 gene on chromosome 20p13.

Identifier: DOID:0080082
Synonyms: Anonychia; ANONYCHIA/HYPONYCHIA CONGENITA; anonychia congenita; ANONYCHIA TOTALIS; Hyponychia congenita; NDNC4
Parent terms: is a autosomal recessive disease; is a nonsyndromic congenital nail disorder
Evidence codes: ISO sequence orthology

Genes annotated directly (4):
- Col7a1 (collagen type VII alpha 1 chain): ISO from ClinVar PMID:10408773
- Krt17 (keratin 17): ISO from ClinVar PMID:25741868
- Rspo4 (R-spondin 4): ISO from CTD; ISO from OMIM; ISO from ClinVar PMID:25741868
- Sox9 (SRY-box transcription factor 9): ISO from CTD PMID:19639023
